Organism: Homo sapiens
Source: Enrichr library Rummagene signatures
Set type: gene sets mined from supplementary tables of open-access papers
Resource: https://rummagene.com/

Labelled down (254):
KRT6A, EPB41L4B, ENDOU, ALOX12B, MPP7, KRT5, PKP1, COBL, ARHGEF4, CNFN, EXPH5, MAB21L4, S100A7A, GPR87, LYPD3, KLK8, KRT2, TMEM45B, SACK1C, EPS8L2, BEAN1, CD207, GJB3, ELOVL7, IL36G,
WNT16, IRF6, KLK5, KLK10, SLC15A1, EHF, GLDN, DIO2, SFRP2, ASPRV1, RAB27B, PROM2, SCNN1A, CALML5, SPRR2F, KRT80, SERPINB5, KRT14, PKP3, IRX4, REEP6, RDH12, S100A14, IL20RB, CKMT1B,
KCNK1, LRRC8E, CASZ1, CDSN, EREG, KRT1, DSP, FGFR3, SBSN, CSTA, DUOX1, SLC24A3, SFN, LCE1E, ADTRP, EVPL, CKMT1A, CDC50B, YIF1B, BNC1, HAL, CHMP4C, CDH3, FERMT1, FHOD3,
ARHGAP8, BNIPL, SPRR2B, MMP1, LAMA3, ADCY2, CRABP2, GSTO2, PCSK2, ZNF365, CD24, PRSS1, KRT6B, SLC6A15, SERPINB7, IL36RN, AHNAK2, PERP, BBOX1, GABRE, ROBO2, S100A7P3, SPRR3, EPHX3, SERPINB3,
CAPNS2, CXCL14, LAMC2, PLPPR4, LY6D, CLCA2, FOXQ1, SACK1B, LYPD6B, TYRP1, KRT23, KRT15, CXADR, BUB1B-PAK6, SLPI, GJB6, GDA, HR, SOX15, JUP, FLG2, ALDH3B2, AADACL2, PON3, LGALS7,
TNS4, ATP6V1C2, SYBU, GPX2, CALML3, LGALS7B, KRT75, SERPINB2, AHNAK, IRX2, DEFB4B, HDC, HLA-DQB1, SELE, LRRC15, PTK6, ESRP2, LCE1B, CA12, ZNF750, LY6G6C, KRT6C, GRHL2, KLF5, SDR16C5,
DMKN, NIPAL4, CDS1, VEPH1, RNF128, HLA-DQB2, LY6K, ZBTB7C, PDZK1IP1, PPL, DSC3, SERPINB13, GPR15LG, GGT6, CRCT1, TRIM29, VSNL1, KRT77, EPPK1, WFDC5, DSG1, SERTAD4, TPSB2, S100A2, FGFBP1,
SPRR2D, SPRR1A, ABCA12, OVOL1, S100A8, SERPINB4, SLC6A14, DSG3, SACK1A, IVL, SAMD12, DSC2, AKR1B10, CPA3, DNER, RAB25, NEBL, SLC4A11, PAK6, SPRR1B, SPINK5, MAL2, POF1B, FAM110C, PCP4L1,
TTC22, TWIST2, UNC93A, LCE3D, CFAP251, ITGB6, LRATD1, DEFB4A, SCEL, LCE3E, DSC1, GLB1L3, CERS3, PRSS3P2, OCA2, TMEM40, FGFR2, APCDD1, GRHL1, KRT16, S100A7, LCE1C, DAPL1, LCE3A, SPRR2A,
TGM5, KRT79, CWH43, BPIFC, LCE3C, ACP3, SPRR2E, TENM2, DEFB1, CST6, KRTDAP, KLK7, SPRR2G, PRSS3, SULT2B1, TFCP2L1, SH3RF2, KLK11, PPP2R2C, TPSAB1, FCER1A, TP63, PRSS2, AKR1B15, LCE3B,
ARG1, TACSTD2, S100A9, POU2F3

Gene set: PMC5321451-pone.0172498.s009.xlsx-down MM Vs PM-Unnamed 7
Study: PMC5321451
